Gene set: regulation of muscle organ development (GO:0048634)
Species: Drosophila melanogaster
Database: FlyEnrichr library GO Biological Process 2018
Set type: genes annotated to a Gene Ontology biological process

Genes (14):
abd-A, cv, Dad, dpp, gbb, hbs, Him, kirre, Mef2, nau, rst, tkv, twi, Ubx
